dilated cardiomyopathy 1O
Rattus norvegicus, Alliance of Genome Resources disease annotations

A dilated cardiomyopathy that has material basis in mutation in the ABCC9 gene on chromosome 12p12.1.

Identifier: DOID:0110451
Synonyms: CMD1O; dilated cardiomyopathy with ventricular tachycardia
Parent terms: is a monogenic disease; is a dilated cardiomyopathy
Evidence codes: IEA electronic annotation

Associated genes (1):
- Abcc9 (ATP binding cassette subfamily C member 9): implicated via orthology, IEA based on ABCC9 (Hsa)
